Organism: Homo sapiens
Source: ScType database
Tissue: Brain

Expressed markers (11):
- CDH2 (cadherin 2)
- FABP7 (fatty acid binding protein 7)
- GFAP (glial fibrillary acidic protein)
- HES1 (hes family bHLH transcription factor 1)
- HES5 (hes family bHLH transcription factor 5)
- NES (nestin)
- PAX6 (paired box 6)
- SLC1A3 (solute carrier family 1 member 3)
- SOX2 (SRY-box transcription factor 2)
- TNC (tenascin C)
- VIM (vimentin)

Cell type: Radial glial cells, Brain
